Organism: Homo sapiens
Source: Rat Genome Database Pathway Ontology annotations
Evidence codes: EXP inferred from experiment

Genes annotated directly: EXP from SMPDB (20):
- COL1A1 (collagen type I alpha 1 chain)
- F13A1 (coagulation factor XIII A chain)
- PLG (plasminogen)
- F9 (coagulation factor IX)
- FGA (fibrinogen alpha chain)
- F3 (coagulation factor III, tissue factor)
- F11 (coagulation factor XI)
- KLKB1 (kallikrein B1)
- F7 (coagulation factor VII)
- F2 (coagulation factor II, thrombin)
- F10 (coagulation factor X)
- FGB (fibrinogen beta chain)
- VKORC1 (vitamin K epoxide reductase complex subunit 1)
- FGG (fibrinogen gamma chain)
- GGCX (gamma-glutamyl carboxylase)
- F12 (coagulation factor XII)
- F5 (coagulation factor V)
- F8 (coagulation factor VIII)
- F13B (coagulation factor XIII B chain)
- PLAT (plasminogen activator, tissue type)

Pathway: reteplase pharmacodynamics pathway
The pathway of reteplase-target interaction and of the biochemical or physiological responses to drug. Reteplase is one of several recombinant tissue plasminogen activators. Reteplase is used to treat heart attack. Genetic variations can cause differences in the response of the organism to the drug.
Identifier: PW:0002258
Parent terms: is a reteplase drug pathway
